DOK
Homo sapiens, Harmonizome dataset COSMIC Cell Line Gene Mutation Profiles

Set type: cell line
Association: gene-cell line associations by mutation of gene in cell line
Measurement: gene mutation by data aggregation

Genes (268):
COQ8A PPP1R26 PLAUR LPCAT4 ZNF217 LHX9 PKN3 DDX56 NPSR1 MUC4 ATXN2 OPRK1 WDR11 TXNIP CIAO1 THEMIS ABCC6 MYBPC1 DNAJC7 MYOM1 ESAM MTMR2 HCRTR1 WDR81 EPHA7
SPATA4 SPATS2 NPRL3 VWA5B1 ROM1 PIK3AP1 SUN5 DZIP1 PPP1R3A ZNG1A SLC6A15 ORC3 TBL3 ENTPD4 ARHGEF17 YY1AP1 DGKG CPAMD8 ZNF473 PRSS54 GRB7 FBXO33 PCCA GEMIN5 BRICD5
GOLGA6A CNTNAP4 DIP2C PAPLN IRF7 BPTF MEF2B FLNA PIMREG CENPF SNX13 RIMS1 NLRP13 GATM ERCC2 HIPK1 APEX1 TP53 SRCAP CENATAC NXPE2 IARS1 MFRP HERC2 ARF6
PPP1R7 TUBB1 MYOCD AGGF1 EHD4 KIF1B ZNF556 CHAD COBL INTS4 PLCB3 AFDN TMEM175 ZNF227 CACNA1E RABEP2 FHAD1 FRAS1 TPM2 SLC6A8 USP6 ARHGAP6 GPAT3 PCSK5 CAMK2B
AOAH NOVA1 STOX1 SLC12A1 OBSCN BAHCC1 SLC5A4 TEX15 RRBP1 ZC3HAV1 ZNF568 SLC17A4 SYNGAP1 MGRN1 USH2A CHD8 DOP1B COL1A2 TKFC TRIM29 PINK1 SERPINF2 LRRC15 FASN KIAA1671
ATP8A2 BCL9L FAM3A TMTC2 RBFOX1 BORCS8-MEF2B ZNF641 HSPG2 USP12 ZIC4 NOTCH1 ST3GAL3 SEMA4D POU4F2 CBR1 RIT2 RGS9 LTBP1 BMS1 EBPL OR2T3 VPS37B ZBTB7B SERPINB6 CRPPA
PAM16 PKP3 PLCG1 HELZ BCAP31 L3MBTL1 FEN1 COL21A1 LCMT2 OR4K1 MOCOS COL6A2 EIF3H MROH7 NCOR2 TCEANC TNFRSF11A AK2 TM2D1 VPS13B OR5H14 CC2D2B RTEL1 RAB3GAP2 HLA-C
PPM1K PCDHGB4 MBNL1 ZNF394 CCDC85C PCDH18 NECTIN2 EIF3B CCSER2 OR6K6 HNRNPH2 EP400P1 OPCML PHYHIPL ZNF521 CEP170B ZNF142 IFIH1 HELZ2 GRPEL1 PKD1 ADGRB3 NCDN ADGRF3 ZNF23
SIK3 PRKAA2 TACC3 RIPK4 HEYL ATP13A1 KDM8 MRPL28 MVK SLC17A2 SLC26A4 TLE6 LAMA2 DOCK6 ABCA7 DICER1 DUOX2 COLEC12 BICC1 ZNF483 NRP2 COG3 NTNG1 PDPR SLC12A9
ZNF99 FMN2 FERD3L USP40 USP15 KCNH8 ANKRD34A FOLH1 HDAC4 HCN4 RTTN CLN3 JAKMIP3 SLC17A6 LATS2 MUC16 FERMT1 CCNB3 MYH2 PABPC1L RBCK1 WDR1 PNPO ZNF534 B3GNT4
NBPF10 TFR2 IGSF3 KMT2E MYO19 ADGRL2 SCUBE2 ZNF623 TOMM6 NRBP1 LRRC37B WNT6 MON1B PDCD11 CERS1 ALS2 PSG9 RHOV
